# ZNF563 (zinc finger protein 563)

Organism: Homo sapiens
Source: ChEA3 tissue library, fibroblast
Content: genes co-expressed with the factor in samples of this tissue

Co-expressed genes (300):
NDUFB4P3, AL357140.1, RP11-10I6.2, RP11-106J23.1, ZNF37CP, RP11-51C14.1, HSPA8P19, PSMG2, TPT1P13, HSD17B13, RP11-278L15.6, PLA2G2D, F2RL3, ZNF490, AC110926.4, DMBT1L1, EEF1A1P36, RPS6P20, CYP2B6, DGCR5, MRO, C6orf163, EIF5AP2, MORF4L1P6, GRM7,
SLC7A9, U82670.9, CHP1, RPL7P8, TCF23, RPL35AP21, TMEM14B, STRC, GAPDHP74, NDUFV2P1, CXCL17, RP11-506B6.5, NINJ2, RP11-407P2.1, PTPN7, SIGLEC8, NBR2, SLC4A1APP2, RP11-216N14.10, ZNF766, GTF2IP7, AC018463.5, MYCBPAP, FTLP19, RP11-849H4.2,
PAEP, OTUD6A, HAMP, RFFL, MLIP, CTC-539A10.7, CHMP1B2P, RP11-572F4.1, RPS27P16, METTL21EP, RPL7P43, NPM1P33, AC016712.1, CIR1P2, NENFP1, IARS2P1, SAR1B, SLC11A1, CFAP68, SCIMP, CTD-2272D18.2, PDE6A, RP11-362F19.2, RP11-611O2.3, MIER1,
APOC1P1, ZFX, PHKG1, GGT6, RP11-515E23.1, SIDT1, RP1L1, C6orf62, RPL21P131, AC006033.22, CD300LG, CA6, IFT20, DNAAF1, RP11-111F5.1, MORF4L1, NOS2P3, TMEM191C, NUDT19, RAB33B, WBP2NL, CLNK, ZNF442, RPL7P15, ZNF169,
BUD31P1, YWHAQP5, RPL7P32, ABHD1, STAP2, C3orf62, CFAP97D1, RP11-339B9.1, RP13-619I2.2, FAM153B, ELF5, CRTAM, DBIL5P2, PLEKHD1, NUP42, SFTPB, FAM197Y2, CAPZA1, RSPH10B2, DPYSL2, PRDX2P4, RP11-204M4.1, MCFD2P1, ANGPT4, GAPDHP72,
AC087499.4, SLC47A2, FAM114A1, VWA5B1, KBTBD12, RP11-464D20.2, RSPH10B, CIROZ, RCSD1, RPL9P31, CD22, BKGD, TMEM105, LSM12, RPS3AP47, IFT25, EEF1A1P25, CSNK1A1, MIOX, GSTT4, AGXT, NBPF17P, DNAJC16, PSME2P2, TRA2A,
RPSAP32, C2orf81, TRAPPC2, BRDT, ZDHHC8BP, CTD-2267D19.4, CD300LD, SPCS1, CACUL1, SPCS2P4, MZB1, ADH5P4, HSCB, RP11-734J24.1, CHRM5, RP3-499B10.3, LRRD1, CLEC4C, RP11-572P18.1, GAPDHP65, BLACE, SAR1A, SCNM1, SLC15A2, SLC30A2,
SDR42E1, NPM1P36, DGKB, COMMD10, RPL21P111, EIF4EP2, AC008746.5, CTSW, NMUR1, RPL3P1, NECTIN4, LYRM2, HYAL4, LILRB5, MTCO1P25, ARF6, LINGO4, TMEM239, IL23R, HRH4, LYL1, RP1-179N16.3, AC074019.2, RP11-307A17.2, APOBEC3G,
FTLP2, RNFT1, CATSPERG, DNASE1L3, KCNC2, CCDC198, TOR1AIP2, FAM9B, MDS2, RWDD2B, RP13-130D24.1, CINP, RP11-100N21.1, ARID5B, TASL, NR1I3, C2orf80, ATP1A4, COXFA4P2, EEF1A1P26, ANKRD13C-DT, ANKLE1, RPL5P8, XX-CR54.1, PCDHGA8,
FUT6, TCAM1P, PIP4K2A, ZNF880, EEF1A1P2, C8orf76, ZNF665, RP11-288E14.2, AC006335.11, CYP2B7P, RPL23AP74, RPL7P12, GPR82, RP11-701I24.1, PPIAP28, RP11-266L9.1, ABC13-48559800H2.2, LILRA6, RP11-575G13.2, TLK1, SPDYE21, RP11-809N15.3, SLC48A1, ANKRD45, RP11-401E5.2,
PDXDC2P, TPK1, RFTN2, PABPC1P3, PRR19, EIF3EP2, FOS, COPS4, SPN, PPIAL4F, HAP1, FER1L5, AC006386.1, AC012005.1, PLIN5, RERG, PRAMEF19, IMMP1L, MEFV, ZNF674, RP11-9D8.1, AXL, ZNF599, PSMG3, ACSM2A,
TNFRSF9, ANKRD39, RAP2B, ZNF662, GS1-111G14.1, CCDC27, FUT1, FAM47E, SMU1, PRSS40A, TMEM33, SPATA6L, CYP1A2, TMEM14C, MAPT, RP11-16F15.2, SERPINA10, MEIS1, CLEC7A, RP11-771F20.1, NLRP12, CD84, ZC3H11B, KCNG4, PINLYP
